Organism: Homo sapiens
Source: miEAA, miRPathDB GO Biological process mature

microRNAs (6):
- hsa-miR-140-5p
- hsa-miR-1-3p
- hsa-miR-1277-3p
- hsa-miR-3690
- hsa-miR-4790-5p
- hsa-miR-3973

microRNA set: regulation of defense response to virus
